microRNA set: RP11-93G23
Species: Homo sapiens
Database: miEAA, NPInter precursor

microRNAs (1):
hsa-mir-4508
